# urogenital system development (GO:0001655)

Organism: Homo sapiens
Source: miEAA, GO Annotations indirect mature

microRNAs (90):
- hsa-miR-100-3p
- hsa-miR-1180-5p
- hsa-miR-1207-5p
- hsa-miR-1233-5p
- hsa-miR-1237-5p
- hsa-miR-1249-5p
- hsa-miR-1252-5p
- hsa-miR-1273h-5p
- hsa-miR-128-3p
- hsa-miR-129-1-3p
- hsa-miR-129-2-3p
- hsa-miR-1321
- hsa-miR-141-3p
- hsa-miR-146b-5p
- hsa-miR-149-3p
- hsa-miR-150-5p
- hsa-miR-185-5p
- hsa-miR-199a-5p
- hsa-miR-199b-5p
- hsa-miR-200a-3p
- hsa-miR-200c-3p
- hsa-miR-21-5p
- hsa-miR-2116-3p
- hsa-miR-218-5p
- hsa-miR-2277-5p
- hsa-miR-302c-5p
- hsa-miR-30b-3p
- hsa-miR-3148
- hsa-miR-3184-5p
- hsa-miR-3191-5p
- hsa-miR-3200-5p
- hsa-miR-326
- hsa-miR-330-5p
- hsa-miR-342-3p
- hsa-miR-345-5p
- hsa-miR-3665
- hsa-miR-3689a-3p
- hsa-miR-3689b-3p
- hsa-miR-3689c
- hsa-miR-377-3p
- hsa-miR-423-5p
- hsa-miR-4270
- hsa-miR-4441
- hsa-miR-4488
- hsa-miR-451a
- hsa-miR-4649-5p
- hsa-miR-4688
- hsa-miR-4697-5p
- hsa-miR-4713-5p
- hsa-miR-4728-5p
- hsa-miR-4736
- hsa-miR-4739
- hsa-miR-4756-5p
- hsa-miR-4763-3p
- hsa-miR-4779
- hsa-miR-486-3p
- hsa-miR-5090
- hsa-miR-518c-5p
- hsa-miR-532-3p
- hsa-miR-552-5p
- hsa-miR-570-3p
- hsa-miR-603
- hsa-miR-6077
- hsa-miR-6721-5p
- hsa-miR-6729-5p
- hsa-miR-6743-5p
- hsa-miR-6754-5p
- hsa-miR-6764-3p
- hsa-miR-6775-5p
- hsa-miR-6778-5p
- hsa-miR-6779-5p
- hsa-miR-6780a-5p
- hsa-miR-6785-5p
- hsa-miR-6797-5p
- hsa-miR-6799-5p
- hsa-miR-6805-5p
- hsa-miR-6814-5p
- hsa-miR-6824-3p
- hsa-miR-6883-5p
- hsa-miR-7106-5p
- hsa-miR-7114-3p
- hsa-miR-7150
- hsa-miR-744-5p
- hsa-miR-765
- hsa-miR-766-5p
- hsa-miR-8068
- hsa-miR-8485
- hsa-miR-92a-3p
- hsa-miR-93-5p
- hsa-miR-9500
